SOCS2-AS1
Homo sapiens, Enrichr library lncHUB lncRNA Co-Expression

Set type: genes whose expression correlates most with the named gene across public RNA-seq samples
Resource: https://amp.pharm.mssm.edu/lnchub/

Genes (100):
- OR51E2 (olfactory receptor family 51 subfamily E member 2)
- MTREX (Mtr4 exosome RNA helicase)
- ARG2 (arginase 2)
- PRAC1 (PRAC1 small nuclear protein)
- TXNDC16 (thioredoxin domain containing 16)
- CREB3L4 (cAMP responsive element binding protein 3 like 4)
- SYT7 (synaptotagmin 7)
- SLC45A3 (solute carrier family 45 member 3)
- NPDC1 (neural proliferation, differentiation and control 1)
- RFPL2 (ret finger protein like 2)
- LRRC26 (leucine rich repeat containing 26)
- SORD (sorbitol dehydrogenase)
- C1QTNF9B (C1q and TNF related 9B)
- FBXO25 (F-box protein 25)
- PAK1IP1 (PAK1 interacting protein 1)
- ABCC4 (ATP binding cassette subfamily C member 4 (PEL blood group))
- ARHGAP6 (Rho GTPase activating protein 6)
- TTC6 (tetratricopeptide repeat domain 6)
- NEDD4L (NEDD4 like E3 ubiquitin protein ligase)
- C19orf48P (chromosome 19 open reading frame 48, pseudogene)
- ANO7 (anoctamin 7)
- PIGH (phosphatidylinositol glycan anchor biosynthesis class H)
- ALDH1A3 (aldehyde dehydrogenase 1 family member A3)
- ERGIC1 (endoplasmic reticulum-golgi intermediate compartment 1)
- SOCS2 (suppressor of cytokine signaling 2)
- PLPP1 (phospholipid phosphatase 1)
- CUX2 (cut like homeobox 2)
- ZNF615 (zinc finger protein 615)
- CHRNA2 (cholinergic receptor nicotinic alpha 2 subunit)
- PCNX4 (pecanex 4)
- ZNF761 (zinc finger protein 761)
- PLPP6 (phospholipid phosphatase 6)
- GLB1L2 (galactosidase beta 1 like 2)
- TIGD6 (tigger transposable element derived 6)
- CAMKK2 (calcium/calmodulin dependent protein kinase kinase 2)
- PRAC2 (PRAC2 small nuclear protein)
- MTARC1 (mitochondrial amidoxime reducing component 1)
- RDH11 (retinol dehydrogenase 11)
- SPDEF (SAM pointed domain containing ETS transcription factor)
- POTEH (POTE ankyrin domain family member H)
- CHRM1 (cholinergic receptor muscarinic 1)
- ZNF350 (zinc finger protein 350)
- ADPRM (ADP-ribose/CDP-alcohol diphosphatase, manganese dependent)
- RWDD2A (RWD domain containing 2A)
- COQ6 (coenzyme Q6, monooxygenase)
- STEAP1 (STEAP family member 1)
- KLK4 (kallikrein related peptidase 4)
- PPP3CA (protein phosphatase 3 catalytic subunit alpha)
- NANS (N-acetylneuraminate synthase)
- RAB3B (RAB3B, member RAS oncogene family)
- TRPM4 (transient receptor potential cation channel subfamily M member 4)
- FAM3B (FAM3 metabolism regulating signaling molecule B)
- TMEFF2 (transmembrane protein with EGF like and two follistatin like domains 2)
- RABEP2 (rabaptin, RAB GTPase binding effector protein 2)
- NAAA (N-acylethanolamine acid amidase)
- RCAN3 (regulator of calcineurin 3)
- KLK3 (kallikrein related peptidase 3)
- ADRB1 (adrenoceptor beta 1)
- SLC30A4 (solute carrier family 30 member 4)
- DHRS7 (dehydrogenase/reductase 7)
- TMEM121B (transmembrane protein 121B)
- ACP3 (acid phosphatase 3)
- CPNE4 (copine 4)
- PABPC1L2A (poly(A) binding protein cytoplasmic 1 like 2A)
- PMEPA1 (prostate transmembrane protein, androgen induced 1)
- FAAH (fatty acid amide hydrolase)
- PNPLA7 (patatin like domain 7, lysophospholipase)
- TMPRSS2 (transmembrane serine protease 2)
- PGM3 (phosphoglucomutase 3)
- DMXL1 (Dmx like 1)
- H2AJ (H2A.J histone)
- PDLIM5 (PDZ and LIM domain 5)
- RNF41 (ring finger protein 41)
- NKX3-1 (NK3 homeobox 1)
- MESP1 (mesoderm posterior bHLH transcription factor 1)
- PDE9A (phosphodiesterase 9A)
- CPLX3 (complexin 3)
- NWD1 (NACHT and WD repeat domain containing 1)
- HOXB13 (homeobox B13)
- YIPF1 (Yip1 domain family member 1)
- CAB39L (calcium binding protein 39 like)
- PABPC1L2B (poly(A) binding protein cytoplasmic 1 like 2B)
- ZNF613 (zinc finger protein 613)
- TBL1Y (transducin beta like 1 Y-linked)
- TUT7 (terminal uridylyl transferase 7)
- TRIM36 (tripartite motif containing 36)
- ANTXR2 (ANTXR cell adhesion molecule 2)
- TRPV6 (transient receptor potential cation channel subfamily V member 6)
- STEAP2 (STEAP2 metalloreductase)
- POTEG (POTE ankyrin domain family member G)
- TRIM68 (tripartite motif containing 68)
- SMS (spermine synthase)
- TRPM8 (transient receptor potential cation channel subfamily M member 8)
- LMAN1L (lectin, mannose binding 1 like)
- NCAPD3 (non-SMC condensin II complex subunit D3)
- POTEM (POTE ankyrin domain family member M)
- BEND4 (BEN domain containing 4)
- TESK2 (testis associated actin remodelling kinase 2)
- TBPL1 (TATA-box binding protein like 1)
- SEC22C (SEC22 homolog C, vesicle trafficking protein)
